Phenotype: endomitotic oocytes
Species: Caenorhabditis elegans
Database: WormBase phenotype annotations
Description: Any variation that results in the presence of mature oocytes with distended polyploid nuclei. In C. elegans, such oocytes mature and exit diakinesis, but are often not properly ovulated or fertilized.
Identifier: WBPhenotype:0000668
Parent terms: is a oocyte morphology variant

Genes whose perturbation gives this phenotype (64):
- emo-6: (allele) WB:WBVar00095088
- mdf-1 (uncharacterized protein): (RNAi) WBPaper00003830
- plc-1 (1-phosphatidylinositol 4,5-bisphosphate phosphodiesterase epsilon-1;Phosphoinositide phospholipase C): (RNAi) WBPaper00024307
- vab-3 (Paired box protein 6 homolog): (allele) WB:WBVar00143369
- puf-6 (Pumilio domain-containing protein 6): (RNAi) WBPaper00029045
- lin-54 (CRC domain-containing protein;Protein lin-54): (allele) WBPaper00038427
- puf-5 (Pumilio domain-containing protein 5): (RNAi) WBPaper00029045
- mir-40 (ncRNA): (allele) WBPaper00045503
- drsh-1 (Ribonuclease 3): (allele) WBPaper00055896
- let-413 (PDZ domain-containing protein;Protein Scribble homolog let-413): (RNAi) WBPaper00032467
- dlg-1 (Disks large homolog 1): (RNAi) WBPaper00032467
- puf-7 (Pumilio domain-containing protein 7): (RNAi) WBPaper00029045
- let-70 (Ubiquitin-conjugating enzyme E2 2): (RNAi) WBPaper00024468
- let-23 (Receptor tyrosine-protein kinase let-23;receptor protein-tyrosine kinase): (allele) WB:WBVar00248886
- mir-36 (ncRNA): (allele) WBPaper00045503
- ceh-18 (Homeobox protein ceh-18;POU domain protein): (allele) WB:WBVar00088899
- lev-11 (Levamisole resistant protein 11;Tropomyosin;Tropomyosin isoforms a/b/d/f;Tropomyosin isoforms c/e): (RNAi) WBPaper00013408
- nhr-6 (Nuclear hormone receptor family member nhr-6): (allele) WBPaper00031349
- pat-10 (EF-hand domain-containing protein): (RNAi) WBPaper00013408
- emo-5: (allele) WB:WBVar00095087
- rme-2 (EGF-like domain-containing protein): (allele) WBPaper00003831
- tiar-1 (Cytotoxic granule-associated RNA binding protein tiar-1;RRM domain-containing protein): (allele) WBPaper00044006
- hsp-90 (Heat shock protein 90): (RNAi) WBPaper00034672
- Y62F5A.9 (uncharacterized protein): (allele) WBPaper00045503
- snap-29 (Soluble NSF attachment protein 29): (allele) WBPaper00038394; (RNAi) WBPaper00038394
- emo-3: (allele) WB:WBVar00095083
- dcr-1 (Death-promoting deoxyribonuclease): (allele) WBPaper00046118
- fli-1 (Protein flightless-1 homolog): (RNAi) WBPaper00030927
- ect-2 (Protein ECT2): (allele) WB:WBVar00144297
- plc-3 (1-phosphatidylinositol 4,5-bisphosphate phosphodiesterase gamma plc-3): (RNAi) WBPaper00024307
- mir-38 (ncRNA): (allele) WBPaper00045503
- emb-30 (Abnormal embryogenesis protein 30): (allele) WB:WBVar00145384
- pyp-1 (Inorganic pyrophosphatase 1): (RNAi) WBPaper00034672
- snr-2 (putative small nuclear ribonucleoprotein-associated protein B): (RNAi) WBPaper00034672
- par-3 (PDZ domain-containing protein;Partitioning defective protein 3): (RNAi) WBPaper00024262
- emo-4: (allele) WB:WBVar00604107
- drh-3 (Helicase ATP-binding domain-containing protein): (allele) WBPaper00027057
- spdl-1 (Spindly-like protein spdl-1): (allele) WBPaper00032281
- Y62F5A.15 (ncRNA): (allele) WBPaper00045503
- rho-1 (Ras-like GTP-binding protein rhoA): (RNAi) WBPaper00026850
- mdf-2 (HORMA domain-containing protein;Mitotic spindle assembly checkpoint protein MAD2A): (RNAi) WBPaper00003830
- lin-9 (Protein lin-9): (allele) WBPaper00004314
- itr-1 (Inositol 1,4,5-trisphosphate receptor itr-1): (RNAi) WBPaper00024307
- riok-1 (Serine/threonine-protein kinase RIO1): (RNAi) WBPaper00046459
- mir-35 (ncRNA): (allele) WBPaper00045503
- mir-41 (ncRNA): (allele) WBPaper00045503
- hpl-2 (Chromobox protein homolog hpl-2): (RNAi) WBPaper00005176
- gdi-1 (Rab GDP dissociation inhibitor): (RNAi) WBPaper00036293
- emo-2: (allele) WB:WBVar00095081
- mrpl-45 (Large ribosomal subunit protein mL45): (RNAi) WBPaper00031869
- dhgd-1 (D-2-hydroxyglutarate dehydrogenase, mitochondrial): (allele) WBPaper00045503
- vav-1 (Protein vav;Protein vav-1): (allele) WBPaper00026850
- mpk-1 (Mitogen-activated protein kinase mpk-1): (RNAi) WBPaper00031318
- sti-1 (Stress-induced-phosphoprotein 1): (RNAi) WBPaper00034672
- mir-37 (ncRNA): (allele) WBPaper00045503
- ten-1 (EGF-like domain-containing protein;Teneurin-1;Tox-GHH domain-containing protein): (RNAi) WBPaper00025239
- Y62F5A.14 (ncRNA): (allele) WBPaper00045503
- vha-8 (V-type proton ATPase subunit E): (RNAi) WBPaper00006007
- dss-1 (putative 26S proteasome complex subunit dss-1): (allele) WBPaper00031869; (RNAi) WBPaper00031869
- mir-39 (ncRNA): (allele) WBPaper00045503
- stim-1 (Stromal interaction molecule 1): (RNAi) WBPaper00028479
- srpa-72 (Signal recognition particle subunit SRP72): (RNAi) WBPaper00034672
- kgb-1 (GLH-binding kinase 1): (allele) WBPaper00031869
- cki-1 (Cyclin-dependent kinase inhibitor 1): (RNAi) WBPaper00006209
